GP2
Homo sapiens, Harmonizome dataset Pathway Commons Protein-Protein Interactions

glycoprotein 2 (zymogen granule membrane). This gene encodes an integral membrane protein that is secreted from intracellular zymogen granules and associates with the plasma membrane via glycosylphosphatidylinositol (GPI) linkage. The encoded protein binds pathogens such as enterobacteria, thereby playing an important role in the innate immune response. The C-terminus of this protein is related to the C-terminus of the protein encoded by the neighboring gene, uromodulin (UMOD). Alternative splicing results in multiple transcript variants. [provided by RefSeq, Jan 2015] (NCBI Entrez Gene Database, 2813)

Link: http://www.ncbi.nlm.nih.gov/gene/2813
Set type: interacting protein
Association: protein-protein associations from low-throughput or high-throughput protein-protein interaction data
Measurement: association by data aggregation

Genes (7):
AMY2A, ANXA4, CAV1, SOX30, SRC, TSSK3, YES1
